Set: Positive Regulation of Small Molecule Metabolic Process (GO:0062013)
Species: Homo sapiens
Database: Enrichr library GO Biological Process 2026
Set type: genes annotated to a Gene Ontology biological process
Resource: http://www.geneontology.org/

Genes (25):
- ACTN3 (actinin alpha 3)
- ADIPOQ (adiponectin, C1Q and collagen domain containing)
- ADM (adrenomedullin)
- AGT (angiotensinogen)
- AGTR1 (angiotensin II receptor type 1)
- AKT1 (AKT serine/threonine kinase 1)
- AKT2 (AKT serine/threonine kinase 2)
- APOA1 (apolipoprotein A1)
- APOE (apolipoprotein E)
- CES1 (carboxylesterase 1)
- GPLD1 (glycosylphosphatidylinositol specific phospholipase D1)
- HNF4A (hepatocyte nuclear factor 4 alpha)
- IRS1 (insulin receptor substrate 1)
- IRS2 (insulin receptor substrate 2)
- LDLRAP1 (low density lipoprotein receptor adaptor protein 1)
- NR1D1 (nuclear receptor subfamily 1 group D member 1)
- PARK7 (Parkinsonism associated deglycase)
- PMAIP1 (phorbol-12-myristate-13-acetate-induced protein 1)
- PPARA (peroxisome proliferator activated receptor alpha)
- PPARD (peroxisome proliferator activated receptor delta)
- PPARG (peroxisome proliferator activated receptor gamma)
- PPTC7 (protein phosphatase targeting COQ7)
- SLC45A3 (solute carrier family 45 member 3)
- STAR (steroidogenic acute regulatory protein)
- STARD4 (StAR related lipid transfer domain containing 4)
